# protein k6-linked ubiquitination

Organism: Homo sapiens
Source: Harmonizome dataset GO Biological Process Annotations
Set type: biological process
Association: gene-biological process associations from curated gene annotations
Measurement: association by literature curation

A protein ubiquitination process in which a polymer of ubiquitin, formed by linkages between lysine residues at position 6 of the ubiquitin monomers, is added to a protein. K6-linked ubiquitination is involved in DNA repair. (Gene Ontology, GO_0085020)

Genes (8):
PRKN, UBE2S, RNF6, UBE2D4, RNF4, BRCA1, BARD1, UBE2T

Link: http://amigo.geneontology.org/amigo/term/GO:0085020
